# 5-formyltetrahydrofolate cyclo-ligase activity

Organism: Rattus norvegicus
Source: Gene Ontology annotations
Aspect: molecular function
Evidence codes: IEA electronic annotation; ISO sequence orthology

Catalysis of the reaction: 5-formyltetrahydrofolate + ATP = 5,10-methenyltetrahydrofolate + ADP + H+ + phosphate.

Genes annotated directly (1):
- Mthfs (methenyltetrahydrofolate synthetase): enables, IEA; ISO

Identifier: GO:0030272
Parent terms: is a cyclo-ligase activity
